# Lin9 (lin-9 DREAM MuvB core complex component)

Organism: Mus musculus
Source: ChIP-Atlas target genes
Method: ChIP-seq peaks within 1 kb of the transcription start site, averaged over public experiments; at most 1,000 genes are listed

Genes ranked by mean peak score (1000):
Bub1, Pou2f1, Nuf2, Hjurp, A730008H23Rik, Sgo2a, Tatdn3, Nsl1, Cenpf, Knl1, Mybl2, Ube2c, Spc25, Ahctf1, H3c15, H3c14, Iqgap3, Arhgap11a, Yme1l1, Mastl, Bard1, Knstrn, Nek2, BC052040, Ncaph,
Aspm, 1700066M21Rik, Ect2, Depdc1a, Srgap2, Fam72a, Rad51, Ckap5, Ccna2, Pkn3, Ccdc34, Myef2, Trim59, Lin9, Shc1, Cks1b, Smc4, Ift80, Ckap2l, Tpx2, Dars2, Cep152, Sack1d, Mcm3, Bub1b,
Dsn1, Cenpe, Ier5, Ttf2, Cstf1, Aurka, Ier5l, Oip5, Nusap1, Anp32e, Mars2, Kif2c, Mki67, Nucks1, Cse1l, Ndc80, Sass6, Rad54b, H2az1, Kif20b, Haspin, Espl1, Zfpl1, Cdca5, Birc5,
Rpn2, Mroh8, Gle1, Alg8, Mettl4, C2cd5, Plk1, Incenp, Gpsm2, Ccnb2, Sapcd2, H2ax, Kif18a, Kctd9, Cdca2, Hnrnpa2b1, Cbx3, Top2a, Dhx36, Anln, Matcap2, Rhno1, Foxm1, Fam110a, Atl2,
Hmgb2, Rtel1, Ctnna3, Ctcf, Sgo1, Kif11, Parpbp, Nup37, Polr1has, Polr1h, Fzr1, Erfe, Pbk, Clasp1, Ints7, Dtl, Slc25a40, Dbf4, Fancd2, Emc3, Gtse1, Prc1, Mxd3, Fbxo5, Nup35,
G2e3, Mdc1, Ankle1, Pex19, Usp5, Cdca3, Ncapd2, Mrpl51, Rbl1, Racgap1, Neil3, Cdca8, Airim, Cks2, Cdk1, Cdc20, Shcbp1, Mcm10, Rrm2, Rrs1, Ube2s, Kifc1, Cdkn2d, Cdca4, Aurkb,
Tdp1, Kif15, Efcab11, 1110059G10Rik, Smc6, Gen1, Rad21, Lbr, Depdc1b, Wee1, Mad2l1, Utp3, Crybg1, Ezh2, Cenpa, Mcph1, Esco2, Atf7ip, Mnd1, Msh5, Gins3, Pom121, Cmc2, Cenpn, Atad2,
Ube2t, Ccnb1, Cdc25b, Tmem129, Tacc3, Ttk, Stk17b, Snx5, Mgme1, Calm2, Pimreg, Rrm1, Lrrc49, Kif18b, Kif22, Cdc7, Pclaf, Net1, Rangap1, Zgrf1, Larp7, Anapc11, Alyref, Kif20a, Brd8,
Hyls1, Cenpw, Traip, Mis18a, Dclre1c, Katnb1, Trip13, Brd9, Polq, Ccnyl1, Kifc5b, Arhgap19, Arl4c, Nol8, Cenpp, Mybl1, Xpo5, Polh, Kif23, Stk35, Exo1, Poc1a, Pias1, Ccng2, Ccnf,
Rcc1, Lmnb1, Hmgb1, Dzip3, Cip2a, Mis18bp1, Ttll4, Pcna, Cep55, Sema4c, Rexo5, Eri2, Dnmt3b, E2f3, Troap, Kpna2, Nudt2, Kif24, Mettl18, BC055324, Mtfr2, Prcp, Ddias, Ncapg2, Ncapg,
Hmgn2, D030056L22Rik, Mzt1, Bora, Rnaseh2b, E2f8, Diaph3, E2f1, Rasal2, Spdl1, Lsm2, Ckap2, Nudcd2, Hmmr, Rbm15, Hrob, Nbr1, Brca1, Cenph, Exosc6, H3c8, Cntrl, Cmss1, Stil, Ppwd1,
Gls, Cenpk, Arl6ip1, Rad54l, Pak4, Lrr1, Mms22l, D3Ertd751e, Nup214, Upf3a, Top1, Ticrr, Cenpu, Tbc1d31, Stmn1, Pdzd11, Kif4, Uhrf1, Kbtbd6, Smc2, Rtkn2, H3c3, Mrpl27, Eme1, H4c14,
Cdkn3, Dlgap5, Ipo11, Aunip, Melk, Cit, Ccdc85c, Lsm5, Smg5, Rad51ap1, Ferry3, Etfbkmt, Spc24, Zfp367, Asxl1, Snrnp48, Fam76b, Cep57, Bspry, Ubald2, Epcam, Hmx2, Asf1b, Ska1, Snrpe,
Mmut, Cenpq, Haus5, Nup133, Hdgf, Cdca7, Cep128, Pcnt, Ttc32, Gas2l3, Eif1ad, Banf1, Tnks, Ccne1, Brip1, Cdkn2a, Tmem186, Pmm2, Selenoh, H2bc15, H2ac15, Ndc1, Ltn1, Bub3, Shmt1,
Hp1bp3, Palb2, Dctn5, Opa1, Cep70, Ppp1r7, Pask, Sephs2, Acbd3, Xpc, Lsm3, Cep295, Urb2, Taf5l, Cep72, Zfp689, Ybx2, Hikeshi, Oscp1, Sirt1, Mat2a, Gins1, Cenpt, Btbd8, Jade1,
Tyw1, Sun2, Zfp101, Sf3b1, Mns1, Tuba1c, Cenpm, Pdss1, Nde1, Cox8a, Poc5, Hinfp, Ska3, Mrpl57, Trmt6, Mcm8, 9430015G10Rik, Hscb, Chek2, Akirin2, Maz, Lrrc51, Prrc2a, Cdc25c, Rfc4,
Zwilch, Rpl4, Brca2, Blm, Vta1, Uevld, Ccdc15, Rsrc2, Kntc1, Atad5, Pcx, Ilf3, Vangl1, Psrc1, Fbxl20, Map4k1, Eif3k, Tent4a, Poln, Haus3, Ica1l, Tubb4b, Ttc41, Hsp90b1, Cdkn2c,
Arid3b, Zfp91, Lpxn, Ap4e1, Rnf26, Mcm6, Vars1, D17H6S56E-5, Clspn, Wdr62, Abhd10, Rad18, Prim2, Xrcc2, Fbxo48, Tuba1b, Siah1b, Cep192, Cstf3, Lnpk, Tnpo2, Gmnn, Dgcr8, Fanci, Nup107,
Timm50, Exosc8, Alg5, Tpd52l2, Uaca, Otud6b, Neurl1b, Lsm14b, Heatr6, Rpp30, Suz12, Sae1, Hmgxb4, Cdk5rap2, Tmpo, Rmi2, Tedc1, Ehmt1, Ing2, Map3k7, Ccsap, Btbd10, Phf19, Dclre1b, Dbr1,
Ap4b1, Mrps18c, Helq, Apobec3, Terf1, Cenps, Rpusd1, Chtf18, Srbd1, Slx4ip, Mkks, Fam222a, Tube1, Fam229b, Akr1b1, Ssbp2, Matn3, Cenpc1, Dynlt1f, Dynlt1c, Fbxo8, Ddx11, Cep44, H2bc12, H2ac12,
Gtpbp10, Depdc5, Ddb1, Hltf, Zfp472, Rbbp5, Rttn, Trim68, Fads2, Nubp1, Trmt2a, Ranbp1, H3c2, Mis12, Derl2, Rdm1, Snx11, Aaas, Lin54, H1f2, Pmf1, Pgap2, Nup98, Cenpi, Ccdc77,
Zw10, Vps13b, Rassf3, Anapc1, Mtf2, Myl4, H3c13, H2bc18, Cdc27, Rps20, Kmt5a, Nvl, Nudcd3, Sugct, Mplkip, Katnbl1, Ppih, Zfp953, Tmem258, Fen1, Birc2, Arhgap18, Slf1, Pomt1, 2210408I21Rik,
Wdr76, Mfap1a, Hnrnpa3, Pbx3, Odad1, Nudt1, Tubb6, Sfpq, Id1, Recql4, Lrrc14, Hat1, Taf5, Mcm5, Yju2b, Tob2, Rfwd3, Mapre1, Dele1, Cd2bp2, Nadk2, Srsf11, Lrrc40, Mrpl30, Mitd1,
Mtmr12, Atf6, Odf2, Atf2, Reep4, Ptrhd1, Cenpo, Snrnp25, Dync2i2, Fut10, Wdpcp, Mdh1, Setd5, Cdc20b, H2az2, Tfb1m, Olr1, Anp32b, Snupn, Mettl9, Gins2, Ctc1, Cep83, Uchl5, Ro60,
Ppig, Gid8, Dido1, Bahcc1, Usp37, Cnot9, Zfp433, Ints12, Gstcd, Gm32687, Tmem237, Pnrc2, Smpd4, Zfp687, Nme7, Haus6, Fancm, Blzf1, Nxt1, Iws1, Stx16, Slc33a1, Cnot6l, Spg7, Ncln,
Kmt2a, H3c7, Bicd2, Stat1, Sspn, Gltp, Pif1, H4c1, H3c1, Cdca7l, 2310057M21Rik, Tmed5, Ccdc18, Plaa, Zcwpw1, Trappc1, Nsun6, Mepce, Cntrob, Ubap2, Ramac, Snrpb2, Saxo6, Cpsf1, Trim23,
Trappc13, Shld3, Scfd2, Rpl35, Sinhcaf, Chaf1a, Timeless, Nme1, Recql, Golt1b, Ccdc57, Wdr37, Ccdc150, Rsl1d1, Agfg2, Ska2, Prr11, Faap24, Rfx1, Pgk1, Rnf141, Anxa5, 1810062G17Rik, Ddost, Nup85,
Hmgb3, Wrap53, Trp53, Sec11c, Luc7l2, Jpt1, Cd46, Ubxn6, Hdgfl2, Ptma, Ppip5k2, Gin1, Calm3, Zranb3, Tdp2, R3hdm1, Kansl3, Acot13, Ncaph2, Lmf2, Rsrc1, Xrcc4, Vrk1, Tmem167, Pfas,
Csnk1a1, Tcerg1, Arf6, Uhrf2, Mospd2, Hells, Fancb, Esrp1, Tial1, Tcof1, Fra10ac1, Kcnk5, Caap1, Rnf4, Ppp1ccb, Ppp1cc, Ercc6l, Fh1, Topbp1, Lsm6, Snrpc, Rnaseh2c, Kazald1, Ccdc88a, Primpol,
Casp3, Zbed3, B4galt7, Chek1, Hnrnph1, Nedd1, Mrps31, Mphosph9, Mtrfr, Pus10, Prpf38a, Orc1, Rpa2, Wtap, Nemp1, Ndufb8, Lcorl, Nup54, Dus1l, Cep250, Tubgcp6, Ttc9c, Hnrnpul2, 2610318N02Rik, Smchd1,
Gzf1, Cnep1r1, Mrpl44, Gapdh, Xtbd1, Pcca, Srsf1, Mid1, Zbed4, Mbtps2, Fkbp5, Dffb, Cep104, Yaf2, Tmc8, Tmc6, Shq1, Tcte3, Dynlt2a2, Ermardl1, Dynlt2a3, Anapc15, Mrpl39, Zfp560, Tnfaip8l1,
Mpdu1, Pabir2, Gnai3, C87436, Zfp473, Vrk3, Xpnpep3, Wbp2, St13, LOC114841036, Fkbp2, Pcbp2, Tbccd1, Ptpn21, Foxn2, Dnajb11, Eps15, Rheb, Ranbp2, Gtf3c3, Zfp871, Yeats4, Pelp1, Tmem143, Syngr4,
Mycn, Gtpbp2, Eri1, Eefsec, Slc25a25, Canx, Ift46, Cep120, Ppp1r11, Inip, Cox20, Dusp1, Cltc, Mrpl20, Kctd20, Eif4e, Coa3, Cntd1, Usp1, Stard6, Rfc3, Med9, 4930503L19Rik, Drg2, Pola2,
Kpnb1, Tmed2, Nup93, Luc7l, Nudc, Pkmyt1, Hspe1, Hspd1, Emc7, Vps26b, Ncapd3, Ranbp3, Hnrnpa1, Cbx5, Slc37a2, Pim3, Mrpl21, Med6, Ighmbp2, Hmga1b, Hmga1, Plch1, Ndufaf1, Mrfap1, Uspl1,
Tmem138, Ssna1, Rad50, Cyb561a3, Ap2b1, Anapc2, Tcf19, Nin, Cxcl10, Cchcr1, Notch1, Mrps17, Cuedc2, Ahcy, Gas2, Fancf, E2f6, Dek, Zmym1, Snrnp27, Hnrnpa0, Ptgr3, Tshz1, Rnf7, Nup42,
Ylpm1, Mdm4, Vrk2, Nfatc2ip, Dpy19l4, Xrcc1, Usp30, Ppm1b, Nucleolin, E2f7, Snrpd1, Tex30, Pxmp2, Pole, Esyt2, Eri3, Ermardl2, Tex10, Utp15, Rbmx2, Prpsap1, Ankra2, Xpo1, Ddx39a, Cdk19,
Suv39h1, Slc25a10, Cdc45, Bms1, Anapc7, Zfyve26, Zfand2a, Rad51b, Pds5b, Gtf2a1, Shoc2, Rpusd2, Nolc1, Bbip1, Serpinb6a, Ripk1, Ppat, Paics, Pex3, Adat2, Spty2d1, Polr3h, Cwf19l2, H2bc14, Cog6,
Gnb2, Actr6, Srrt, Dnttip2, Dcp1a, Cfap298, Zfp598, Ugp2, Taco1, Rnps1, Oard1, Nfya, Fam98a, Ap1g1, Psmg2, Ppp1r12a, Mrnip, Magi1, Cep76, Wdr4, Pyroxd1, Pop4, Opa3, Itprip, Atf3,
Znhit3, Sart3, Iscu, Acad9, Prpf18, Nup155, Zc3hav1, Sf3b5, Mtbp, Mrpl13, Mmachc, Mcoln1, Cops8, Ccdc163, Gtf3c2, Dcp2, Mettl25b, Pxk, Mzf1, Isg20l2, Atg101, Trmt44, Sowahc, Sesn1, Septin10,
Ppp2r2d, Mapk1ip1, Cep57l1, Usp39, Ttll5, Scrib, Erg28, Tagap1, Pfkfb3, Mapk1ip1l, Axdnd1, Ube2f, Gins4, Trappc9, Tra2a, Snx32, Mynn, Hccs, Gm15246, Zfp81, Ifrd2, Chac2, Cpap, Ube2e3, Ubb
